Organism: Homo sapiens
Source: Probes & Drugs

Targets (4):
- TNNI2 (troponin I2, fast skeletal type): activator; drug target
- TNNC2 (troponin C2, fast skeletal type): activator; drug target
- TNNT3 (troponin T3, fast skeletal type): activator; drug target
- CYP1A2 (cytochrome P450 family 1 subfamily A member 2): biochemical pActivity 4.7

Compound: TIRASEMTIV
